Phenotype: Posterior embryotoxon
Organism: Homo sapiens
Source: Human Phenotype Ontology gene annotations
A posterior embryotoxon is the presence of a prominent and anteriorly displaced line of Schwalbe.
Identifier: HP:0000627
Synonyms: Embryotoxon
Parent terms: is a Abnormal line of Schwalbe morphology

Genes with this phenotype in their diseases (60):
- TMEM270 (transmembrane protein 270): Williams syndrome (ORPHA:904, occasional)
- BUD23 (BUD23 rRNA methyltransferase and ribosome maturation factor): Williams syndrome (ORPHA:904, occasional)
- VPS37D (VPS37D subunit of ESCRT-I): Williams syndrome (ORPHA:904, occasional)
- KDM5A (lysine demethylase 5A): El Hayek-Chahrour neurodevelopmental disorder (OMIM:620820, 1/9)
- STX1A (syntaxin 1A): Williams syndrome (ORPHA:904, occasional)
- NDUFB11 (NADH:ubiquinone oxidoreductase subunit B11): Microphthalmia with linear skin defects syndrome (ORPHA:2556, occasional)
- PEX10 (peroxisomal biogenesis factor 10): Zellweger syndrome (ORPHA:912, frequent)
- AMOTL1 (angiomotin like 1): craniofaciocardiohepatic syndrome (OMIM:621192, 1/1)
- BAZ1B (bromodomain adjacent to zinc finger domain 1B): Williams syndrome (ORPHA:904, occasional)
- DGCR8 (DGCR8 microprocessor complex subunit): velocardiofacial syndrome (OMIM:192430)
- PEX11B (peroxisomal biogenesis factor 11 beta): Zellweger syndrome (ORPHA:912, frequent)
- PEX3 (peroxisomal biogenesis factor 3): Zellweger syndrome (ORPHA:912, frequent)
- HS2ST1 (heparan sulfate 2-O-sulfotransferase 1): neurofacioskeletal syndrome with or without renal agenesis (OMIM:619194, 1/4)
- HCCS (holocytochrome c synthase): Microphthalmia with linear skin defects syndrome (ORPHA:2556, occasional)
- TBL2 (transducin beta like 2): Williams syndrome (ORPHA:904, occasional)
- YAP1 (Yes1 associated transcriptional regulator): Uveal coloboma-cleft lip and palate-intellectual disability (ORPHA:1473, occasional)
- GTF2I (general transcription factor IIi): Williams syndrome (ORPHA:904, occasional)
- UFD1 (ubiquitin recognition factor in ER associated degradation 1): 22q11.2 deletion syndrome (ORPHA:567, frequent)
- NOTCH2 (notch receptor 2): Alagille syndrome due to a NOTCH2 point mutation (OMIM:610205)
- SEC24C (SEC24 homolog C, COPII component): 22q11.2 deletion syndrome (ORPHA:567, frequent)
- FOXC1 (forkhead box C1): Axenfeld-Rieger syndrome (ORPHA:782, very frequent); anterior segment dysgenesis 3 (OMIM:601631, 5/5); Axenfeld-Rieger syndrome type 3 (OMIM:602482, 9/9)
- PAN2 (poly(A) specific ribonuclease subunit PAN2): developmental delay with variable cardiac and renal congenital anomalies and dysmorphic facies (OMIM:621384, 1/1)
- DGCR6 (DiGeorge syndrome critical region gene 6): velocardiofacial syndrome (OMIM:192430)
- HMX1 (H6 family homeobox 1): oculoauricular syndrome (OMIM:612109, 2/2)
- PEX26 (peroxisomal biogenesis factor 26): Zellweger syndrome (ORPHA:912, frequent)
- JMJD1C (jumonji domain containing 1C): 22q11.2 deletion syndrome (ORPHA:567, frequent)
- RREB1 (ras responsive element binding protein 1): 22q11.2 deletion syndrome (ORPHA:567, frequent)
- DNAJC30 (DnaJ heat shock protein family (Hsp40) member C30): Williams syndrome (ORPHA:904, occasional)
- PEX16 (peroxisomal biogenesis factor 16): Zellweger syndrome (ORPHA:912, frequent)
- PEX14 (peroxisomal biogenesis factor 14): peroxisome biogenesis disorder 13A (Zellweger) (OMIM:614887, 1/1); Zellweger syndrome (ORPHA:912, frequent)
- RFC2 (replication factor C subunit 2): Williams syndrome (ORPHA:904, occasional)
- PEX6 (peroxisomal biogenesis factor 6): Zellweger syndrome (ORPHA:912, frequent)
- PEX19 (peroxisomal biogenesis factor 19): Zellweger syndrome (ORPHA:912, frequent)
- PEX13 (peroxisomal biogenesis factor 13): Zellweger syndrome (ORPHA:912, frequent)
- FKBP6 (FKBP prolyl isomerase family member 6 (inactive)): Williams syndrome (ORPHA:904, occasional)
- ELN (elastin): Williams syndrome (ORPHA:904, occasional)
- PEX2 (peroxisomal biogenesis factor 2): Zellweger syndrome (ORPHA:912, frequent)
- CLIP2 (CAP-Gly domain containing linker protein 2): Williams syndrome (ORPHA:904, occasional)
- PEX1 (peroxisomal biogenesis factor 1): Zellweger syndrome (ORPHA:912, frequent)
- NCF1 (neutrophil cytosolic factor 1): Williams syndrome (ORPHA:904, occasional)
- LIMK1 (LIM domain kinase 1): Williams syndrome (ORPHA:904, occasional)
- SLC38A8 (solute carrier family 38 member 8): foveal hypoplasia - optic nerve decussation defect - anterior segment dysgenesis syndrome (OMIM:609218, occasional)
- COMT (catechol-O-methyltransferase): 22q11.2 deletion syndrome (ORPHA:567, frequent)
- ARVCF (ARVCF delta catenin family member): 22q11.2 deletion syndrome (ORPHA:567, frequent)
- PEX12 (peroxisomal biogenesis factor 12): Zellweger syndrome (ORPHA:912, frequent)
- PAX6 (paired box 6): Peters anomaly (OMIM:604229)
- PITX2 (paired like homeodomain 2): Axenfeld-Rieger syndrome type 1 (OMIM:180500, 1/1); Axenfeld-Rieger syndrome (ORPHA:782, very frequent)
- PEX5 (peroxisomal biogenesis factor 5): Zellweger syndrome (ORPHA:912, frequent)
- COX7B (cytochrome c oxidase subunit 7B): Microphthalmia with linear skin defects syndrome (ORPHA:2556, occasional)
- EIF4H (eukaryotic translation initiation factor 4H): Williams syndrome (ORPHA:904, occasional)
- DGCR2 (DiGeorge syndrome critical region gene 2): velocardiofacial syndrome (OMIM:192430)
- GP1BB (glycoprotein Ib platelet subunit beta): 22q11.2 deletion syndrome (ORPHA:567, frequent)
- GTF2IRD2 (GTF2I repeat domain containing 2): Williams syndrome (ORPHA:904, occasional)
- ESS2 (ess-2 spliceosome associated protein): velocardiofacial syndrome (OMIM:192430)
- JAG1 (jagged canonical Notch ligand 1): Deafness, Congenital Heart Defects, and Posterior Embryotoxon (OMIM:617992, 7/7); Alagille syndrome due to a JAG1 point mutation (OMIM:118450, 1/4)
- PIK3R1 (phosphoinositide-3-kinase regulatory subunit 1): SHORT syndrome (ORPHA:3163, occasional)
- METTL27 (methyltransferase like 27): Williams syndrome (ORPHA:904, occasional)
- HIRA (histone cell cycle regulator): 22q11.2 deletion syndrome (ORPHA:567, frequent)
- GTF2IRD1 (GTF2I repeat domain containing 1): Williams syndrome (ORPHA:904, occasional)
- TBX1 (T-box transcription factor 1): 22q11.2 deletion syndrome (ORPHA:567, frequent); DiGeorge syndrome (OMIM:188400); velocardiofacial syndrome (OMIM:192430)
